Gene set: PMC5848449-13071 2018 2754 MOESM3 ESM.xlsx-differentially Expressed-Up-Regulated In Infected Monolayers
Species: Homo sapiens
Database: Enrichr library Rummagene signatures
Study: PMC5848449
Set type: gene sets mined from supplementary tables of open-access papers
Resource: https://rummagene.com/

Labelled up (395):
THBS1, MANF, EDN1, MRPL44, DHFR, PRPF40A, LRRC59, ARPC2, TPM2, TCP1, BAZ1A, MAL2, PBK, SUV39H2, SMNDC1, ARF4, NME1, NFKBIA, S100A10, MRTO4, MYL9, CKS1B, CCDC59, DNTTIP2, HSDL2,
NAPA, G3BP1, EGR2, EIF4A2, GADD45G, SOCS6, HNRNPA1, CKAP4, CCNA2, ID2, PSMB9, PRPF3, FAT1, MNAT1, TXN, VRK1, NPC1, WDR62, MOCS3, CHORDC1, AQP9, DNMT1, BPNT2, TEAD4, CDC25C,
UTP15, MRPL15, EIF4A1, MTFR2, CYRIB, NGDN, PEAK1, IPO5, SNRPD3, IFNL2, MCMBP, PPAN, PTP4A2, NIP7, PES1, EMP3, LRP8, KLF13, GSTO1, NOP2, CDK1, SLC7A2, SPP1, FOS, GBA2,
ARF6, NXF1, IGFBP3, DUSP1, DPH3, SDC4, MYO6, SLC23A2, HNRNPK, PEG10, DPP4, HSPA8, LIN52, PAFAH1B1, AIMP2, TPM4, HMGCR, CSTF1, PRELID3B, TOR1AIP2, BRIX1, RB1, MLLT11, TVP23C-CDRT4, ENOPH1,
DBF4, USP7, GPAT4, SLC25A25, S100A14, DYNLL1, THOC6, SLC30A5, UNC5B, LSM3, ASF1B, S100A16, ATG4D, VGLL3, FKBP4, RAB35, ACTR3, BCL2L1, PPP1R14B, CSE1L, GNPNAT1, SPINT1, SOD2, CAV1, EIF4G1,
SQLE, RBMX, DKC1, TMPO, CHSY1, THOP1, LGALS3, TNFRSF1A, IMP3, CCNE2, LNPK, TUBB2A, PFN1, PPID, LDLR, BRD2, AURKB, RCAN1, PSMC1, TNFAIP3, BMAL1, DAZAP1, EEF1E1, ZCCHC9, PRELID1,
CXCL1, SRSF2, LONP1, MSX1, MBNL3, MDH2, UXS1, BIN1, SLC33A1, TUBB2B, VLDLR, NFATC2IP, THBD, IFNL3, TLNRD1, LETM1, LIPG, PRNP, TMCC1, GATA2, HMGN2, CLDN4, NOP56, HNRNPA1L2, PKMYT1,
CCN2, PTBP1, BMP2, PSMG1, SFN, DNAJB11, HSP90B2P, ZFAND5, PIP5K1A, CYCS, NFYB, AHCY, PCNA, HMGB1, ESRRA, CPEB2, UTP11, BDNF, GSK3B, RPP38, CD151, SLBP, CCT2, PSMC2, PALM2AKAP2,
PPAN-P2RY11, UBE2W, CDC25B, GRB2, TIMP1, CDC37, PEDS1, FOXN3, VEGFA, PGLYRP2, MXD3, SMAP2, DNAJA1, CASP3, KLF6, DKK1, NAP1L4, PLAU, EZH2, HMGB2, METTL25B, NDEL1, STARD4, WASF2, VAPB,
ECI2, TMEM183BP, LYSET, RAD54L, GJA1, APEX1, DDX39B, SELENOS, SS18, SPRY1, HBEGF, BCL10, MAK16, TMEM38B, PRRG4, TBC1D10B, IFRD1, IFNL1, SEPHS2, SNRPF, PPP1R18, RAB9A, CRLF3, NCAPH2, DDX3X,
RGS2, SRSF1, AURKA, UTP3, SLC7A1, PLP2, RND3, MMD, CD69, HNRNPH3, TVP23C, HACE1, PEDS1-UBE2V1, SBDS, SLC1A1, ZCCHC8, TMEM183A, GFPT1, HSPE1, KLF5, MAP2K1, NR4A2, CRK, VCL, TVP23B,
F3, TCF19, PHLDA2, NHLRC2, MKI67, PPP2R2A, RCN2, FUS, SET, RAD51, FABP3, ALG10, MTDH, TJP2, MRPL40, TXNL1, CXCL3, KIF22, SAR1A, AREG, ARF1, JPT1, SOX9, NR6A1, PSMA5,
SRFBP1, PTGS2, BLM, MCL1, HSPD1, RAP2A, MAPRE1, RNF4, ETS1, TNFRSF12A, STMN1, CYP1A1, EAF1, SELENOT, MRPL17, DSTN, CD55, RBM25, WIPF2, SETSIP, HABP4, ID1, CHMP4C, KLF4, MMGT1,
TAGAP, BZW1, LARP7, INPP1, H2AZ1, IDO1, AGO2, ALG10B, SSR1, ARMC1, GOLT1B, SNRPA, HSF1, FAM177A1, SLC41A1, DEFB1, NSFL1C, HMGA1, SFXN1, RGCC, NPPB, ATP1B1, HSP90B1, CXCL16, SDCBP2,
CDA, HNRNPA1L3, NTMT1, CHCHD4, TAGLN, CCNB2, CLDN6, KCNN4, SEC61A1, ATF4, CYTH2, ADIPOR1, NPC2, TMEM33, CXCL2, GPN3, MYBL2, RFC3, ATP2A2, AZIN1, PPIA, ELOVL1, DHX15, ABHD5, NABP1,
RANBP1, DHFR2, DEGS1, STT3A, TXNRD1, TGIF1, TUBA1B, PICALM, CREB3, HNRNPAB, SNU13, ITGB1, MFGE8, NUDC, MPZL2, SELENOI, CAV2, TPM3, DPH3P1, CCNB1
